Organism: Homo sapiens
Source: PTMsigDB
Category: kinase substrate sites from in vitro kinase-to-phosphosite screens

Substrates and sites (35):
- AKAP12 (A-kinase anchoring protein 12): S143
- AMPD2 (adenosine monophosphate deaminase 2): S109
- APEH (acylaminoacyl-peptide hydrolase): S187
- ARK2N (arkadia (RNF111) N-terminal like PKA signaling regulator 2N): S67
- BORCS7 (BLOC-1 related complex subunit 7): S45
- CDC42EP1 (CDC42 effector protein 1): S192
- CLASP1 (cytoplasmic linker associated protein 1): S545
- CLIP1 (CAP-Gly domain containing linker protein 1): S195
- CRACR2A (calcium release activated channel regulator 2A): S439
- CRIP2 (cysteine rich protein 2): S115
- DENND4C (DENN domain containing 4C): S1099
- DFFA (DNA fragmentation factor subunit alpha): S28
- DMD (dystrophin): S446
- EIF2S3 (eukaryotic translation initiation factor 2 subunit gamma): S16; T21
- GPS1 (G protein pathway suppressor 1): S479
- HNRNPH1 (heterogeneous nuclear ribonucleoprotein H1): S23
- JPT1 (Jupiter microtubule associated homolog 1): S45
- LMO7 (LIM domain 7): S372
- MKI67 (marker of proliferation Ki-67): S651
- MSN (moesin): T465
- MTHFD1 (methylenetetrahydrofolate dehydrogenase, cyclohydrolase and formyltetrahydrofolate synthetase 1): S318
- NELFE (negative elongation factor complex member E): S139
- PLIN3 (perilipin 3): T204
- PPP1R13L (protein phosphatase 1 regulatory subunit 13 like): S102
- PRKAA2 (protein kinase AMP-activated catalytic subunit alpha 2): S481
- PRKAB1 (protein kinase AMP-activated non-catalytic subunit beta 1): S180; S181; S96; S101; S40; S49
- PTGES3 (prostaglandin E synthase 3): S85
- RAB11FIP1 (RAB11 family interacting protein 1): S500
- RBM14 (RNA binding motif protein 14): S520
- RBM7 (RNA binding motif protein 7): S136
- RBMX (RNA binding motif protein X-linked): S317
- RCN1 (reticulocalbin 1): S80
- RIC8A (RIC8 guanine nucleotide exchange factor A): T440
- SERBP1 (SERPINE1 mRNA binding protein 1): S394
- SNX2 (sorting nexin 2): S119

Kinase: AMPKA2 (protein kinase AMP-activated catalytic subunit alpha 2)
